Relations of Homo sapiens MOK in curated interaction databases, through Pathway Commons

MOK interacts with ACTB (BioGRID) [PMID 33961781]; AKT1 (BioGRID) [PMID 34941261]; ANXA2 (IntAct/BioGRID) [PMID 30021884]; CAMK2A (BioGRID) [PMID 33961781]; CAMK2D (IntAct/BioGRID) [PMID 28514442, 33961781]; CCNB1 (HPRD) [PMID 10421840]; CDC37 (IntAct) [PMID 25036637]; CLPB (IntAct/BioGRID) [PMID 30021884]; CMPK1 (BioGRID) [PMID 33961781]; DGKD (IntAct/BioGRID) [PMID 30021884]; ECHDC1 (IntAct/BioGRID) [PMID 30021884]; FTL (BioGRID) [PMID 33961781]; H1-3 (IntAct/BioGRID) [PMID 26186194, 28514442, 33961781]; HUWE1 (BioGRID) [PMID 23602568]; IMPDH1 (IntAct/BioGRID) [PMID 28514442, 33961781]; INSR (BioGRID) [PMID 23602568]; JUN (HPRD) [PMID 10421840]; MAPK6 (IntAct/BioGRID) [PMID 21900206]; MYC (HPRD) [PMID 10421840]; NAA50 (IntAct/BioGRID) [PMID 26186194, 28514442, 33961781]; PIPSL (BioGRID) [PMID 33961781]; PNPO (IntAct/BioGRID) [PMID 26186194, 28514442, 33961781]; PRP4K (IntAct/BioGRID) [PMID 30021884]; REST (BioGRID) [PMID 27976729]; S100P (IntAct) [PMID 17587138].
MOK interacts with SDF4 (IntAct/BioGRID) [PMID 23602568]; UBE2T (BioGRID) [PMID 33961781]; WDR18 (BioGRID) [PMID 23602568]; ZNF223 (BioGRID) [PMID 23602568].